Organism: Candidozyma auris
Source: Gene Ontology annotations
Aspect: biological process
Evidence codes: IEA electronic annotation

Genes annotated directly (1):
- B9J08_003819: acts upstream of or within, IEA

GO term: cellular response to menadione
Any process that results in a change in state or activity of a cell (in terms of movement, secretion, enzyme production, gene expression, etc.) as a result of a menadione stimulus. Menadione (also called vitamin K3) is a naphthoquinone having a methyl substituent at the 2-position.
Identifier: GO:0036245
Synonyms: cellular response to vitamin K3
Parent terms: is a cellular response to vitamin K
